Leigh disease
Mus musculus, Alliance of Genome Resources disease annotations

A cytochrome-c oxidase deficiency disease characterized by progressive loss of mental and movement abilities. Symptoms usually begin between ages of three months and two years and include loss of appetite, vomiting, irritability and seizure activity.

Identifier: DOID:3652
Synonyms: infantile Leigh disease; infantile necrotizing encephalomyelopathy; infantile subacute necrotizing encephalopathy; juvenile Leigh disease; juvenile subacute necrotizing encephalomyelopathy; juvenile subacute necrotizing encephalopathy
Parent terms: is a cytochrome-c oxidase deficiency disease; is a Pyruvate Metabolism, Inborn Errors; is a Metabolic Brain Diseases, Inborn
Child terms with annotated genes: mitochondrial short-chain enoyl-CoA hydratase 1 deficiency (1); 3-methylglutaconic aciduria with deafness, encephalopathy, and Leigh-like syndrome (1); French Canadian Leigh disease (1)
Evidence codes: IEA electronic annotation; TAS traceable author statement

Associated genes (18):
- Atp5po (ATP synthase peripheral stalk subunit OSCP): implicated via orthology, IEA based on ATP5 (Sce)
- Cox10 (heme A:farnesyltransferase cytochrome c oxidase assembly factor 10): implicated via orthology, IEA based on COX10 (Sce)
- Cox15 (cytochrome c oxidase assembly protein 15): implicated via orthology, IEA based on COX15 (Hsa)
- Lipt1 (lipoyltransferase 1): implicated via orthology, IEA based on AIM22 (Sce), LIPT1 (Hsa)
- Lrpprc (leucine-rich PPR-motif containing): implicated via orthology, IEA based on LRPPRC (Hsa), Lrpprc2 (Dme)
- mt-Atp6 (ATP synthase 6, mitochondrial): implicated via orthology, IEA based on ATP6 (Sce), MT-ATP6 (Hsa)
- mt-Nd1 (NADH dehydrogenase 1, mitochondrial): implicated via orthology, IEA based on MT-ND1 (Hsa)
- mt-Nd3 (NADH dehydrogenase 3, mitochondrial): implicated via orthology, IEA based on MT-ND3 (Hsa)
- mt-Nd5 (NADH dehydrogenase 5, mitochondrial): implicated via orthology, IEA based on MT-ND5 (Hsa)
- mt-Nd6 (NADH dehydrogenase 6, mitochondrial): implicated via orthology, IEA based on MT-ND6 (Hsa)
- Ndufs2 (NADH:ubiquinone oxidoreductase core subunit S2): implicated via orthology, IEA based on NDUFS2 (Hsa)
- Ndufs4 (NADH:ubiquinone oxidoreductase core subunit S4): implicated, TAS (Ndufs4<tm1Rpa>) PMID:20534480; TAS (Ndufs4<tm1.1Rpa>) PMID:22653057; TAS (Ndufs4<tm1Rpa>) PMID:22653057 | implicated via orthology, IEA based on NDUFS4 (Hsa)
- Ndufs8 (NADH:ubiquinone oxidoreductase core subunit S8): implicated via orthology, IEA based on ND-23 (Dme)
- Parl (presenilin associated, rhomboid-like): implicated, TAS (Parl<tm1Bdes>) PMID:30578322; TAS (Parl<tm1.1Bdes>) PMID:30578322
- Sdha (succinate dehydrogenase complex, subunit A, flavoprotein (Fp)): implicated via orthology, IEA based on SDH1 (Sce), SDHA (Hsa)
- Sdhc (succinate dehydrogenase complex, subunit C, integral membrane protein): implicated, TAS (Sdhc<tm1c(EUCOMM)Wtsi>) PMID:31469588
- Sod2 (superoxide dismutase 2, mitochondrial): implicated, TAS (Sod2<tm1Cje>) PMID:9462746
- Surf1 (surfeit gene 1): implicated via orthology, IEA based on SHY1 (Sce), SURF1 (Hsa), Surf1 (Dme) | implicated, TAS (Surf1<tm1Zev>) PMID:12566387

Further genes annotated to more specific terms (2):
Echs1, Serac1
